Transcription factor: CRX (cone-rod homeobox)
Species: Homo sapiens
Database: ChEA3 tissue library, retina
Content: genes co-expressed with the factor in samples of this tissue

Co-expressed genes (299):
CPE, CPLX4, UNC119, TPD52, RP1, GPR160, IMPG2, PROM1, SV2B, TDRD7, STX3, ACSL6, ABCA4, CABP5, LRIT3, RNF170, CACNA2D4, MPP4, ZNF540, ELOVL4, PRPH2, RASGRF2, ARHGAP42, NDRG3, RPGRIP1,
YPEL2, CACNA1F, CLCN4, HOOK1, RS1, DLG4, GRAMD1B, SYP, SAMD7, PDC, WI2-1896O14.1, FSTL5, CNNM4, SYT1, TMEM237, FRMPD1, AIPL1, MYO3B, CADM2, SVOP, GNB5, BBS7, GUCA1B, NKIRAS1, ANO2,
UBL3, MREG, GNAT2, TULP1, GUCY2D, EPB41L2, CLCN3, SEC62, MTFR1, KCNV2, CAMSAP1, LNP1, PDZPH1P, LHFPL3, MAP7, NRL, TTC3P1, ATP6V1B2, TDH, PLCXD2, PKIB, PDE6B, MAP3K1, CCSAP, AC079922.2,
PPP2R2B, TMX4, ZDBF2, RORA, ZDHHC2, LRRC39, DOC2B, IFT88, GNB1, SLC6A6, RHPN2, SEPTIN4, CADM1, PDE4DIP, IMPG1, DISC1, ARL13B, NAPB, FRMPD2, DDB1, JAK2, TIGD4, MOAP1, MYNN, WASF3,
RP11-372E1.7, PLCH2, FABP12, GREM2, KRT222, MAOA, GUCA1A, RIMS2, FBXL17, LRIT2, FMN1, RCAN3, PDE6C, FAM169A, DGKE, SCAPER, ADCY1, NLK, BTBD8, GABRR2, NSF, VPS37A, CACNB2, CNGB1, GAD1,
ACBD5, PHLPP2, ANKRD12, ZNF875, RABL3, PPP3R1, IGSF11, CC2D2A, CCDC146, PDE6A, ROM1, GPATCH11, ZNF791, ZNF569, TERF2IP, PCARE, SPTBN5, CA2, WDR20, EFR3A, WDR17, DNAJC6, SLC12A5, DPF3, RASSF2,
CNGA1, PDE6H, MAK, UNC13B, PURB, MTMR7, TMED8, CNKSR2, EPB41L5, FAM171B, TLCD5, USH2A, CEP112, CYTH1, CROT, CPEB3, LRRC8B, TRAPPC8, BBS9, PTPN13, RALGAPA1, SYDE2, RD3, LYST, WDR47,
RAX2, ZBTB46, PSD, KCNB1, FSCN2, SLC1A2, PCDH15, HIPK1, NR2E3, TTBK2, SLC4A10, SEC24B, EXOC6, LRIT1, AP3M2, DMD, CDHR1, ZPBP, TTC39C, RGS9, FSBP, IFT70A, OXR1, SLC39A5, SETD3,
RBP3, LRRC23, ADAMTS3, TMEM215, DNAI7, SFMBT2, HERC3, RAB18, GRK7, PCMTD2, SSX2IP, FAM149A, CTB-127M13.1, ZNF432, CAMK2D, LGALSL, PAIP2B, GUCY2F, CLUL1, LAPTM4B, SIK2, ZRANB1, GABARAPL1, SLC34A1, AKAP9,
SERINC1, ZNF30, DCLK3, SAMD15, EML6, RP11-379K17.2, WDR7, SYT9, AC025335.1, ARL6, TRDN, SERPINI1, ELSPBP1, EGF, BBS4, C18orf32, GRK1, JPH3, ARMC9, NXPH1, AQP4, PDE6D, RP5-1187M17.10, AGTPBP1, TSPAN3,
CYB5D1, KLHL8, NDUFA5, PRCD, SERINC4, ZNF880, CFAP47, SYNGR1, ATP8A2, ZBTB34, GNGT1, NXNL1, DDC, GDF10, BBS12, VWA8, SERF1B, GPR137B, DENND4A, ARFGEF1, TAPT1, SERF1A, HS3ST3B1, ADD1, ALDOC,
GPRASP1, NEURL1, DNAH7, ABCG1, CETN4P, ANKRD33B, HECTD1, RP1L1, FSD1L, SAG, BBS2, CHN2, STPG2, CCDC181, DENND5B, GET1, LRRIQ1, ENO2, OR5P3, DIRAS2, PCDHAC2, THSD1, PSKH2, SCG2
